atrioventricular valve formation
Canis lupus familiaris, Gene Ontology annotations

The developmental process pertaining to the initial formation of the atrioventricular valve from unspecified parts. This process begins with the specific processes that contribute to the appearance of the discrete structure and ends when the structural rudiment is recognizable.

Identifier: GO:0003190
Synonyms: AV valve formation
Parent terms: is a heart valve formation; part of atrioventricular valve morphogenesis
Child terms with annotated genes: mitral valve formation (2); tricuspid valve formation (1)
Aspect: biological process
Evidence codes: IEA electronic annotation

Genes annotated directly (2):
- GATA4 (GATA binding protein 4): involved in, IEA
- SMAD4 (SMAD family member 4): involved in, IEA

Further genes annotated to more specific terms (2):
- NOTCH1 (notch receptor 1)
- ZFPM1 (zinc finger protein, FOG family member 1)
